Organism: Gallus gallus
Source: miEAA, miRBase Seed family mature

microRNAs (1):
- gga-miR-451

microRNA set: AACCGUU
